DDX18 (Homo sapiens): relations recorded in curated interaction databases

DDX18 interacts with AATF (BioGRID) [PMID 31363146]; ABCE1 (BioGRID) [PMID 25659154]; ABCF2 (BioGRID) [PMID 26344197]; ACE2 (BioGRID) [PMID 36057605]; AGO1 (IntAct/BioGRID) [PMID 17932509]; AGR2 (BioGRID) [PMID 30575818]; APOBEC3C (BioGRID) [PMID 33961781]; APP (BioGRID) [PMID 21244100, 21832049]; ARL4D (BioGRID) [PMID 35844135]; ATF2 (BIND) [PMID 15546613]; AURKAIP1 (IntAct/BioGRID) [PMID 29568061]; AURKB (IntAct/BioGRID) [PMID 29568061, 31586073]; BCCIP (BioGRID) [PMID 26344197]; BET1 (IntAct/BioGRID) [PMID 29568061]; BIRC3 (BioGRID) [PMID 30948266]; BMI1 (IntAct) [PMID 34316702]; BMP4 (BioGRID) [PMID 27684187]; BRD2 (BioGRID) [PMID 31753913]; BRD3 (BioGRID) [PMID 30554943]; BRD4 (BioGRID) [PMID 30554943, 31753913, 32416067]; BRD7 (BioGRID) [PMID 30940648]; BRIX1 (BioGRID) [PMID 26344197]; BTF3 (BioGRID) [PMID 33644029]; BTG3 (IntAct) [PMID 35914814]; BYSL (BioGRID) [PMID 26186194, 26344197].
DDX18 interacts with C1orf131 (BioGRID) [PMID 26472760]; CAND1 (IntAct/BioGRID) [PMID 21145461]; CANX (IntAct/BioGRID) [PMID 29568061]; CCNF (BioGRID) [PMID 33729478]; CDC42 (BioGRID) [PMID 31871319]; CDKL2 (IntAct/BioGRID) [PMID 32707033]; CENPA (BioGRID) [PMID 34079125]; CFTR (IntAct) [PMID 36012204]; CHCHD1 (BioGRID) [PMID 32877691]; CHD3 (BioGRID) [PMID 28977666]; CHD4 (BioGRID) [PMID 28977666]; CIT (BioGRID) [PMID 31586073]; COIL (BioGRID) [PMID 34079125]; COPS5 (IntAct/BioGRID) [PMID 21145461]; COX8A (BioGRID) [PMID 34079125]; CRMP1 (IntAct/HPRD) [PMID 16169070]; CTBP1 (IntAct) [PMID 31041561]; CTNNB1 (BIND) [PMID 15735679]; CUL1 (IntAct/BioGRID) [PMID 21145461]; CUL3 (IntAct/BioGRID) [PMID 21145461]; CUL4B (BioGRID) [PMID 30945288]; CUL7 (BioGRID) [PMID 24711643]; CXCR6 (BioGRID) [PMID 26344197]; DCAF13 (BioGRID) [PMID 26344197, 29499938]; DCAF4 (BioGRID) [PMID 37689310].
DDX18 interacts with DDRGK1 (BioGRID) [PMID 32807901]; DDX21 (BioGRID) [PMID 33961781]; DDX23 (BioGRID) [PMID 34079125]; DDX24 (BioGRID) [PMID 26344197]; DDX47 (BioGRID) [PMID 26344197]; DDX5 (BioGRID) [PMID 26344197]; DDX52 (BioGRID) [PMID 24981860]; DDX55 (BioGRID) [PMID 26344197]; DDX56 (BioGRID) [PMID 26344197]; DGCR8 (IntAct/BioGRID) [PMID 28514442]; DHX15 (BioGRID) [PMID 26344197]; DHX8 (BioGRID) [PMID 34079125]; DKC1 (BioGRID) [PMID 26344197]; DNAJC9 (BioGRID) [PMID 33957083]; DOT1L (BioGRID) [PMID 35850772]; DPF2 (BioGRID) [PMID 22939629]; E2F1 (BIND) [PMID 11799067, 15619620]; E2F3 (BIND) [PMID 11799067]; E2F4 (BIND) [PMID 11799067, 15525513, 15782160]; EBNA1BP2 (BioGRID) [PMID 26344197]; EED (BioGRID) [PMID 24457600]; EFTUD2 (BioGRID) [PMID 28515276]; EHHADH (BioGRID) [PMID 33961781]; EIF2AK2 (IntAct/BioGRID) [PMID 32707033]; ELAVL1 (BioGRID) [PMID 19322201].
DDX18 interacts with EP300 (BioGRID) [PMID 33742100]; EPHA1 (IntAct/BioGRID) [PMID 35384245]; ESF1 (BioGRID) [PMID 26344197]; ESR1 (BIND/IntAct/BioGRID) [PMID 15345050, 21182205]; EZR (IntAct/BioGRID) [PMID 29568061]; FANCD2 (BioGRID) [PMID 31180492]; FBL (IntAct/BioGRID) [PMID 26344197, 29568061, 34079125]; FBXO6 (BioGRID) [PMID 22268729]; FGF3 (IntAct/BioGRID) [PMID 28514442]; FGF8 (IntAct/BioGRID) [PMID 28514442, 33961781]; FGFBP1 (BioGRID) [PMID 33961781]; FKBP5 (BioGRID) [PMID 35271311]; FLI1 (BIND) [PMID 16007217]; FN1 (IntAct/BioGRID) [PMID 19738201]; FOXO3 (BIND) [PMID 15688014]; G3BP1 (IntAct) [PMID 34901782]; G3BP2 (IntAct) [PMID 34901782]; GAR1 (BioGRID) [PMID 26344197]; GLYR1 (BioGRID) [PMID 26344197]; GNL1 (BioGRID) [PMID 26344197]; GNL2 (BioGRID) [PMID 24981860, 33961781]; GNL3 (IntAct/BioGRID) [PMID 30021884]; GRSF1 (BioGRID) [PMID 32877691]; GRWD1 (BioGRID) [PMID 26344197, 29991511]; GSK3B (IntAct/BioGRID) [PMID 32707033].
DDX18 interacts with GTPBP4 (BioGRID) [PMID 26344197]; H1-1 (BioGRID) [PMID 33961781]; H1-4 (IntAct/BioGRID) [PMID 28514442, 33961781]; H2AC4 (BioGRID) [PMID 27248496, 33961781]; H2AC8 (BioGRID) [PMID 27248496, 33961781]; H2BC5 (BioGRID) [PMID 24981860]; H3C1 (IntAct/BioGRID) [PMID 29568061]; H3C10 (IntAct/BioGRID) [PMID 29568061]; H3C11 (IntAct/BioGRID) [PMID 29568061]; H3C12 (IntAct/BioGRID) [PMID 29568061]; H3C2 (IntAct/BioGRID) [PMID 29568061]; H3C3 (IntAct/BioGRID) [PMID 29568061]; H3C4 (IntAct/BioGRID) [PMID 29568061]; H3C6 (IntAct/BioGRID) [PMID 29568061]; H3C7 (IntAct/BioGRID) [PMID 29568061]; H3C8 (IntAct/BioGRID) [PMID 29568061]; H4C1 (BioGRID) [PMID 30804502]; H4C11 (BioGRID) [PMID 30804502]; H4C12 (BioGRID) [PMID 30804502]; H4C13 (BioGRID) [PMID 30804502]; H4C14 (BioGRID) [PMID 30804502]; H4C15 (BioGRID) [PMID 30804502]; H4C16 (BioGRID) [PMID 30804502]; H4C2 (BioGRID) [PMID 30804502]; H4C3 (BioGRID) [PMID 30804502].
DDX18 interacts with H4C4 (BioGRID) [PMID 30804502]; H4C5 (BioGRID) [PMID 30804502]; H4C6 (BioGRID) [PMID 30804502]; H4C8 (BioGRID) [PMID 30804502]; H4C9 (BioGRID) [PMID 30804502]; HDAC6 (BioGRID) [PMID 35676659]; HDLBP (BioGRID) [PMID 36244648]; HEXIM1 (BioGRID) [PMID 29845934]; HIF1A (BIND) [PMID 15780936]; HNF4A (BIND) [PMID 14988562]; HNRNPR (BioGRID) [PMID 26344197]; HNRNPU (IntAct/BioGRID) [PMID 26496610]; HSCB (IntAct/BioGRID) [PMID 28380382]; HSPA1A (BioGRID) [PMID 32687490]; HSPA1B (BioGRID) [PMID 32687490]; HSPA7 (BioGRID) [PMID 32687490]; HSPA8 (BioGRID) [PMID 32687490]; IFI16 (IntAct/BioGRID) [PMID 25665578, 25693804, 31665637]; ILF2 (BioGRID) [PMID 26186194]; JUN (BIND/IntAct) [PMID 15546613, 25609649]; KIF14 (BioGRID) [PMID 31586073]; KIF20A (BioGRID) [PMID 31586073]; KIF23 (BioGRID) [PMID 31586073]; KLF12 (IntAct/BioGRID) [PMID 35140242]; KLF16 (IntAct/BioGRID) [PMID 35140242].
DDX18 interacts with KLF5 (IntAct/BioGRID) [PMID 35140242]; KLF9 (IntAct/BioGRID) [PMID 35140242]; KMT2E (BioGRID) [PMID 26678539]; KRR1 (BioGRID) [PMID 24981860, 26344197, 33961781]; LARP7 (BioGRID) [PMID 26725010, 29845934]; LIN28A (IntAct/BioGRID) [PMID 33961781, 34816099]; LIN28B (BioGRID) [PMID 33961781]; LMNA (BioGRID) [PMID 25948554]; LMNB1 (BioGRID) [PMID 35271311]; LYAR (BioGRID) [PMID 33961781]; LYN (BioGRID) [PMID 34079125]; MACROH2A2 (IntAct/BioGRID) [PMID 28514442, 33961781]; MAFB (BioGRID) [PMID 31822558]; MAGEB2 (BioGRID) [PMID 33961781]; MAP2K1 (IntAct/BioGRID) [PMID 31980649]; MAP3K14 (IntAct/BioGRID) [PMID 32707033]; MAPRE1 (BioGRID) [PMID 35271311]; MAST1 (IntAct/BioGRID) [PMID 32707033]; MBD1 (BIND) [PMID 14633992]; MBD2 (BIND) [PMID 14633992]; MBD3 (BIND) [PMID 14633992]; MBD6 (BioGRID) [PMID 36180891]; MECP2 (BIND) [PMID 14633992]; MEN1 (BioGRID) [PMID 35850772]; MNDA (IntAct/BioGRID) [PMID 25665578].
DDX18 interacts with MPHOSPH10 (BioGRID) [PMID 26344197]; MRPL30 (BioGRID) [PMID 33961781]; MRRF (BioGRID) [PMID 32877691]; MTA1 (IntAct/HPRD) [PMID 16169070]; MTF1 (BioGRID) [PMID 28416769]; MYC (BIND/BioGRID) [PMID 15780936, 29467282, 30415952, 35013218, 36424410]; MYCN (BioGRID) [PMID 35013218]; MYLK2 (IntAct/BioGRID) [PMID 31980649]; NAT10 (BioGRID) [PMID 26344197]; NCL (BioGRID) [PMID 27049334]; NEIL1 (BioGRID) [PMID 33961781]; NEMF (BioGRID) [PMID 26344197]; NIFK (BioGRID) [PMID 26344197, 33961781, 34079125]; NIP7 (BioGRID) [PMID 26344197]; NOC2L (BioGRID) [PMID 26344197]; NOL10 (BioGRID) [PMID 26344197]; NOL6 (BioGRID) [PMID 26344197]; NOP2 (BioGRID) [PMID 26344197]; NOP56 (IntAct/BioGRID) [PMID 26344197, 26496610, 34079125]; NOP58 (BioGRID) [PMID 26344197]; NPM1 (BioGRID) [PMID 35271311]; NPM3 (BioGRID) [PMID 33961781]; NR2C2 (BioGRID) [PMID 30463901]; NSA2 (BioGRID) [PMID 26344197]; NTRK1 (BioGRID) [PMID 25921289].
DDX18 interacts with NUP43 (BioGRID) [PMID 37689310]; NUPR1 (BioGRID) [PMID 32780723]; OBSL1 (BioGRID) [PMID 24711643]; PARP1 (BioGRID) [PMID 34079125]; PATJ (IntAct/HPRD) [PMID 16169070]; PAXIP1 (BioGRID) [PMID 22990118]; PES1 (BioGRID) [PMID 25825154]; PHB1 (BioGRID) [PMID 27025967]; PIAS1 (BioGRID) [PMID 34537242]; PINX1 (IntAct) [PMID 17353931]; PLEKHA4 (BioGRID) [PMID 31091453]; POLR1B (BioGRID) [PMID 26344197]; POLR1C (BioGRID) [PMID 26344197]; POLR1D (BioGRID) [PMID 26344197]; POLR1E (BioGRID) [PMID 26344197, 34079125]; POLR1G (BioGRID) [PMID 34079125]; POLR2A (BIND) [PMID 15899964]; PPAN (BioGRID) [PMID 24981860]; PPARG (BioGRID) [PMID 30699358]; PRC1 (BioGRID) [PMID 31586073]; PRKCB (IntAct/BioGRID) [PMID 31980649]; PRKN (BioGRID) [PMID 35256949, 35509820]; PRKRA (BioGRID) [PMID 33961781]; PRPF40A (BioGRID) [PMID 22939629]; PRPF6 (BioGRID) [PMID 22939629].
DDX18 interacts with PUM3 (BioGRID) [PMID 26344197]; PWP1 (BioGRID) [PMID 26344197]; PWP2 (BioGRID) [PMID 26344197]; RAB11A (IntAct/BioGRID) [PMID 29568061]; RAB9A (IntAct/BioGRID) [PMID 29568061]; RAC2 (BioGRID) [PMID 31871319]; RAF1 (BioGRID) [PMID 36244648]; RANBP9 (BioGRID) [PMID 35833506]; RARA (BioGRID) [PMID 35271311]; RBBP5 (BioGRID) [PMID 37689310]; RBL2 (BIND) [PMID 15525513]; RBM28 (BioGRID) [PMID 24981860, 26344197]; RC3H1 (BioGRID) [PMID 30209976]; RC3H2 (BioGRID) [PMID 30209976]; REPIN1 (BioGRID) [PMID 24981860]; REXO4 (BioGRID) [PMID 24981860]; RHOA (BioGRID) [PMID 31871319]; RHOB (BioGRID) [PMID 31871319, 34079125]; RHOD (BioGRID) [PMID 31871319]; RHOJ (BioGRID) [PMID 31871319]; RIGI (BioGRID) [PMID 32513696]; RNF113A (BioGRID) [PMID 35819319]; RNF2 (BioGRID) [PMID 24457600]; RNF4 (BioGRID) [PMID 32521226]; RPF2 (BioGRID) [PMID 26344197].
DDX18 interacts with RPL10 (IntAct/BioGRID) [PMID 26496610]; RPL10A (BioGRID) [PMID 33961781]; RPL11 (BioGRID) [PMID 26344197, 33961781]; RPL13 (BioGRID) [PMID 33961781]; RPL13A (BioGRID) [PMID 33961781]; RPL14 (BioGRID) [PMID 33961781]; RPL17 (BioGRID) [PMID 33961781]; RPL18 (IntAct/BioGRID) [PMID 28514442]; RPL18A (BioGRID) [PMID 26344197]; RPL19 (BioGRID) [PMID 33961781]; RPL23 (BioGRID) [PMID 26344197]; RPL23A (BioGRID) [PMID 33961781]; RPL27 (BioGRID) [PMID 26344197]; RPL28 (BioGRID) [PMID 33961781]; RPL29 (IntAct/BioGRID) [PMID 30021884]; RPL3 (BioGRID) [PMID 33961781]; RPL31 (BioGRID) [PMID 34079125]; RPL35 (BioGRID) [PMID 24981860, 33961781]; RPL36 (BioGRID) [PMID 26344197, 33961781]; RPL4 (BioGRID) [PMID 33961781]; RPL5 (BioGRID) [PMID 26344197]; RPL7A (BioGRID) [PMID 26344197]; RPL7L1 (BioGRID) [PMID 24981860, 33961781]; RPL8 (BioGRID) [PMID 26344197]; RPL9 (BioGRID) [PMID 26344197].
DDX18 interacts with RPL9P7 (BioGRID) [PMID 26344197]; RPL9P8 (BioGRID) [PMID 26344197]; RPLP0 (BioGRID) [PMID 33961781]; RPS10 (BioGRID) [PMID 33961781]; RPS14 (IntAct/BioGRID) [PMID 28514442, 33961781]; RPS15A (BioGRID) [PMID 26344197]; RPS19 (BioGRID) [PMID 33961781]; RPS2 (BioGRID) [PMID 26186194, 33961781]; RPS24 (BioGRID) [PMID 34079125]; RPS4X (BioGRID) [PMID 26344197]; RPS6 (IntAct/BioGRID) [PMID 26344197, 29568061, 33961781, 34079125]; RPS6KA6 (IntAct/BioGRID) [PMID 32707033]; RPS7 (BioGRID) [PMID 26344197]; RPS9 (BioGRID) [PMID 33961781]; RRP15 (BioGRID) [PMID 26344197]; RRP1B (IntAct/BioGRID) [PMID 20926688, 24981860]; RRS1 (BioGRID) [PMID 26344197]; RSL1D1 (BioGRID) [PMID 24981860, 33961781]; RYBP (IntAct) [PMID 34316702]; SCARNA22 (BioGRID) [PMID 22751105]; SET (IntAct/BioGRID) [PMID 24981860, 33961781]; SF3B1 (BioGRID) [PMID 35271311]; SIRT6 (BioGRID) [PMID 34244565]; SIRT7 (BioGRID) [PMID 22586326]; SLX4 (BioGRID) [PMID 37071664].
DDX18 interacts with SMARCA5 (BioGRID) [PMID 24981860]; SMURF1 (BioGRID) [PMID 34662580]; SNCA (BioGRID) [PMID 36634849]; SNRNP40 (BioGRID) [PMID 37689310]; SNRNP70 (BioGRID) [PMID 29802200]; SNU13 (BioGRID) [PMID 26344197]; SOX2 (BioGRID) [PMID 34732716]; SP1 (BIND) [PMID 15780936]; SRP9 (BioGRID) [PMID 35271311]; SRPK1 (IntAct/BioGRID) [PMID 32707033]; SRPK2 (IntAct/BioGRID) [PMID 32707033]; SRPK3 (IntAct/BioGRID) [PMID 32707033]; SRSF3 (BioGRID) [PMID 22939629]; SRSF5 (BioGRID) [PMID 33961781]; SRSF6 (BioGRID) [PMID 33961781]; STAU1 (BioGRID) [PMID 29395067, 36232890]; STIP1 (BioGRID) [PMID 33239621]; SURF2 (BioGRID) [PMID 26186194]; SURF6 (BioGRID) [PMID 33961781]; SUZ12 (BioGRID) [PMID 24457600]; SYK (IntAct/BioGRID) [PMID 32707033]; TAF1 (BIND) [PMID 15899964, 15988478]; TBL3 (BioGRID) [PMID 26344197]; TFAM (BioGRID) [PMID 24981860]; TGFBR2 (BioGRID) [PMID 28443643].
DDX18 interacts with TGOLN2 (IntAct/BioGRID) [PMID 29568061]; TIPARP (BioGRID) [PMID 35439318]; TLE2 (BioGRID) [PMID 37689310]; TLX2 (IntAct/BioGRID) [PMID 35140242]; TP53 (BIND/BioGRID) [PMID 15780936, 16009130, 32807901]; TRAF3IP1 (IntAct) [PMID 31413325]; TRIM31 (BioGRID) [PMID 34650049]; TRIM67 (BioGRID) [PMID 36215168]; TSR1 (BioGRID) [PMID 26344197]; TUBA8 (BioGRID) [PMID 33961781]; UBC (BioGRID) [PMID 16196087]; UBE2O (BioGRID) [PMID 36273042]; UBE3A (BioGRID) [PMID 29511261]; UFL1 (BioGRID) [PMID 32807901]; USP53 (BioGRID) [PMID 35654790]; UTP14A (BioGRID) [PMID 26344197]; UTP20 (BioGRID) [PMID 26344197]; UTP23 (BioGRID) [PMID 33961781]; VCAM1 (IntAct) [PMID 22623428]; VRK1 (BioGRID) [PMID 28927264]; WDR3 (BioGRID) [PMID 26344197]; WDR36 (BioGRID) [PMID 26344197]; WDR5 (BioGRID) [PMID 33022573]; WWP2 (BioGRID) [PMID 31048545]; XPC (IntAct) [PMID 34591642].
DDX18 interacts with YBX2 (BioGRID) [PMID 33961781]; ZBTB2 (BioGRID) [PMID 33301849]; ZBTB38 (BioGRID) [PMID 26186194]; ZC3H10 (BioGRID) [PMID 33961781]; ZC3H18 (BioGRID) [PMID 29298432]; ZC3HAV1 (BioGRID) [PMID 33961781]; ZNF330 (BioGRID) [PMID 34079125]; ZNF346 (BioGRID) [PMID 33961781]; ZNF668 (BioGRID) [PMID 33961781]; ZRANB1 (BioGRID) [PMID 35944360].